# regulation of mitophagy

Organism: Rattus norvegicus
Source: Gene Ontology annotations
Aspect: biological process
Evidence codes: IEA electronic annotation; IMP mutant phenotype; ISO sequence orthology

Any process that modulates the frequency, rate or extent of macromitophagy.

Genes annotated directly (1):
- Adcy10 (adenylate cyclase 10): involved in, IMP PMID:31172217

Genes annotated directly: involved in, ISO (4):
Dnm1l, Gsk3a, Parl, Vdac1

Genes annotated directly: involved in, IEA; ISO (5):
Srebf1 Bnip3l Fkbp8 Cttn Fbxw7

Further genes annotated to more specific terms (35):
- Ambra1 (autophagy and beclin 1 regulator 1)
- Atg7 (autophagy related 7)
- Atp5if1 (ATP synthase inhibitory factor subunit 1)
- Cdc37 (cell division cycle 37, HSP90 cochaperone)
- Cers1 (ceramide synthase 1)
- Clec16a (C-type lectin domain containing 16A)
- Dele1 (DAP3 binding cell death enhancer 1)
- Eif2ak1 (eukaryotic translation initiation factor 2 alpha kinase 1)
- Fbxl4 (F-box and leucine-rich repeat protein 4)
- Fbxo7 (F-box protein 7)
- Gba1 (glucosylceramidase beta 1)
- Gdf1 (growth differentiation factor 1)
- Hdac6 (histone deacetylase 6)
- Hk2 (hexokinase 2)
- Htra2 (HtrA serine peptidase 2)
- Htt (huntingtin)
- Huwe1 (HECT, UBA and WWE domain containing E3 ubiquitin protein ligase 1)
- Irgm (immunity-related GTPase M)
- Mul1 (mitochondrial E3 ubiquitin protein ligase 1)
- Nod2 (nucleotide-binding oligomerization domain containing 2)
- Pink1 (PTEN induced kinase 1)
- Pptc7 (protein phosphatase targeting COQ7)
- Prkn (parkin RBR E3 ubiquitin protein ligase)
- Rnf41 (ring finger protein 41)
- Slc25a4 (solute carrier family 25 member 4)
- Slc25a5 (solute carrier family 25 member 5)
- Stub1 (STIP1 homology and U-box containing protein 1)
- Tigar (TP53 induced glycolysis regulatory phosphatase)
- Tomm7 (translocase of outer mitochondrial membrane 7)
- Tp53 (tumor protein p53)
- Tspo (translocator protein)
- Ube2a (ubiquitin-conjugating enzyme E2A)
- Usp30 (ubiquitin specific peptidase 30)
- Vps13c (vacuolar protein sorting 13 homolog C)
- Vps13d (vacuolar protein sorting 13 homolog D)

Identifier: GO:1901524
Synonyms: regulation of macromitophagy
Parent terms: is a regulation of macroautophagy; is a regulation of autophagy of mitochondrion
Regulates: regulates mitophagy
Child terms with annotated genes: negative regulation of mitophagy (11); positive regulation of mitophagy (26); regulation of type 2 mitophagy (13)
